# O-malonyltransferase activity

Organism: Arabidopsis thaliana
Source: Gene Ontology annotations
Aspect: molecular function
Evidence codes: IBA biological aspect of ancestor; IDA direct assay; IEA electronic annotation

Catalysis of the transfer of a malonyl group to an oxygen atom on the acceptor molecule.

Genes annotated directly (3):
- PMAT1 (HXXXD-type acyl-transferase family protein): enables, IDA PMID:20626660; IBA; IEA
- PMAT2 (HXXXD-type acyl-transferase family protein): enables, IDA PMID:20626660; IBA; IEA
- AT5MAT (HXXXD-type acyl-transferase family protein): enables, IDA PMID:17292360; IBA; IEA

Genes annotated directly: enables, IBA (7):
AT5G39090, AT3G29720, AACT1, AT5G39080, AT3G29680, AT3G29690, AT3G29635

Identifier: GO:0050736
Parent terms: is a malonyltransferase activity
Child terms with annotated genes: flavonol-3-O-beta-glucoside O-malonyltransferase activity (1)
